Organism: Mus musculus (genes given as human orthologs)
Source: Harmonizome dataset MPO Gene-Phenotype Associations
Set type: phenotype
Association: gene-phenotype associations from phenotyping studies of knockout mice
Measurement: association by various assays depending on phenotype

Genes (49):
AIRE BATF3 BCL11A CAMP CCL13 CCR7 CD207 CIITA CLEC10A CLEC4D CLEC4E CSF1 CSF1R F2RL1 FCER1G FLT3 FLT3LG FPR2 GPR183 IGHM IKZF1 IL15 IL2RG IL34 IRF4
ITGB6 JAK3 MAP3K14 MMP9 MYCL NFKB1 NFKB2 NLRP10 RELB RUNX3 SPP1 SPPL2A STAT2 STK4 TCF3 TGFB1 TLR8 TNFSF11 TRAF6 TRPM4 UACA XCL1 XCR1 ZBTB46

Set: decreased dendritic cell number
reduction in the number of a cells of hematopoietic origin, typically resident in particular tissues, specialized in the uptake, processing, and transport of antigens to lymph nodes for the purpose of stimulating an immune response via T cell activation (Mammalian Phenotype Ontology, MP_0008127)
Link: http://www.informatics.jax.org/searches/Phat.cgi?id=MP:0008127
